Gene set: FRY
Species: Homo sapiens
Database: Harmonizome dataset Pathway Commons Protein-Protein Interactions
Description: furry homolog (Drosophila).  (NCBI Entrez Gene Database, 10129)
Link: http://www.ncbi.nlm.nih.gov/gene/10129
Set type: interacting protein
Association: protein-protein associations from low-throughput or high-throughput protein-protein interaction data
Measurement: association by data aggregation

Genes (8):
CDC20, CDKL2, KRTAP11-1, MAX, MYC, TAF1, UBC, YWHAG
